# IFFO1

Organism: Homo sapiens
Source: Enrichr library BioPlex 2017
Set type: proteins that physically interact with the named protein or belong to its complex
Resource: http://bioplex.hms.harvard.edu/

Genes (13):
- SNX32 (sorting nexin 32)
- RPL28 (ribosomal protein L28)
- P4HA2 (prolyl 4-hydroxylase subunit alpha 2)
- TPTE2 (transmembrane phosphoinositide 3-phosphatase and tensin homolog 2)
- ZNF574 (zinc finger protein 574)
- ZBBX (zinc finger B-box domain containing)
- DKK3 (dickkopf Wnt signaling pathway inhibitor 3)
- COG5 (component of oligomeric golgi complex 5)
- XRCC4 (X-ray repair cross complementing 4)
- IL23A (interleukin 23 subunit alpha)
- RBSN (rabenosyn, RAB effector)
- FAM167A (family with sequence similarity 167 member A)
- ZNF331 (zinc finger protein 331)
